Organism: Homo sapiens
Source: Enrichr library Elsevier Pathway Collection
Set type: genes taking part in a curated pathway
Resource: http://www.transgene.ru/disease-pathways/

Genes (11):
- AKR1C3 (aldo-keto reductase family 1 member C3)
- AKR1C4 (aldo-keto reductase family 1 member C4)
- CYP11A1 (cytochrome P450 family 11 subfamily A member 1)
- CYP17A1 (cytochrome P450 family 17 subfamily A member 1)
- HSD17B1 (hydroxysteroid 17-beta dehydrogenase 1)
- HSD17B2 (hydroxysteroid 17-beta dehydrogenase 2)
- HSD17B3 (hydroxysteroid 17-beta dehydrogenase 3)
- HSD3B1 (hydroxy-delta-5-steroid dehydrogenase, 3 beta- and steroid delta-isomerase 1)
- HSD3B2 (hydroxy-delta-5-steroid dehydrogenase, 3 beta- and steroid delta-isomerase 2)
- SRD5A1 (steroid 5 alpha-reductase 1)
- SRD5A2 (steroid 5 alpha-reductase 2)

Gene list: Dihydrotestosterone Biosynthesis in Prostate Cancer
